Set: H3K4me3_Stomach Smooth Muscle (part 3 of 3)
Species: Homo sapiens
Database: Harmonizome dataset Roadmap Epigenomics Histone Modification Site Profiles
Set type: histone modification site profile
Association: gene-histone modification site profile associations by modification of histone near gene in cell or tissue
Measurement: histone DNA-binding by ChIP-seq

Genes, continued:
RAI14, RALBP1, RALGAPB, RALGPS1, RAMAC, RAMP2, RANBP1, RANBP10, RANGAP1, RANGRF, RAP1GAP, RAP1GDS1, RAP2A, RAP2C, RAPGEF2, RAPGEF4, RAPGEF5, RAPGEFL1, RARB, RARG, RARRES1, RARS1, RARS2, RASA1, RASA2,
RASA4, RASA4CP, RASD1, RASEF, RASGEF1A, RASGEF1C, RASGRF1, RASGRF2, RASL10B, RASL11B, RASSF5, RASSF6, RASSF7, RAVER1, RAX, RB1CC1, RBBP4, RBBP7, RBBP8, RBFA, RBFOX2, RBKS, RBL1, RBM10, RBM11,
RBM19, RBM20, RBM22, RBM23, RBM25, RBM27, RBM28, RBM34, RBM41, RBM42, RBM43, RBM45, RBM47, RBM48, RBM8A, RBMX2, RBMXL1, RBP1, RBP4, RBP7, RBSN, RCBTB1, RCE1, RCOR1, RCOR3,
RCSD1, RDH10, RDH13, RDM1, RECQL, RECQL5, REEP2, REEP4, REL, RELA, RELL1, RELL2, RELN, RETREG1, RETREG2, RETSAT, REV1, RFC2, RFC3, RFC5, RFESD, RFLNA, RFNG, RFPL2, RFT1,
RFTN1, RFWD3, RFX1, RFX3, RFX4, RFX5, RFX6, RFX8, RGS10, RGS17, RGS22, RGS5, RGS7, RGS7BP, RGS9BP, RHBDD1, RHBDL1, RHBDL2, RHBDL3, RHBG, RHCG, RHEBL1, RHNO1, RHOBTB1, RHOBTB2,
RHOD, RHOQ, RHOT1, RHOV, RHPN1, RHPN1-AS1, RHPN2, RIBC2, RIC1, RIC3, RIC8A, RIC8B, RICTOR, RIDA, RIIAD1, RIMKLA, RIMOC1, RIMS1, RIMS2, RIMS3, RIN3, RIOK1, RIOX2, RIPK2, RIPOR2,
RIPPLY2, RIPPLY3, RITA1, RLN1, RLN2, RMDN3, RMI2, RMND5A, RNASE4, RNASEH1, RNASEL, RNASET2, RND1, RND2, RNF103-CHMP3, RNF112, RNF113A, RNF126, RNF135, RNF139, RNF141, RNF157, RNF166, RNF167, RNF169,
RNF180, RNF187, RNF20, RNF207, RNF212, RNF214, RNF25, RNF26, RNF31, RNF32, RNF32-DT, RNF43, RNF6, RNGTT, RNLS, RNMT, RNPS1, RNU11, RNU4ATAC, RNU6ATAC, RO60, ROBO3, ROCK1P1, ROGDI, ROM1,
ROMO1, ROPN1L, RORC, RP9, RPA1, RPA2, RPAIN, RPAP1, RPAP2, RPF2, RPGR, RPIA, RPL12, RPL15, RPL19, RPL23AP53, RPL23AP7, RPL23AP82, RPL26, RPL26L1, RPL27, RPL28, RPL32P3, RPL34, RPL35A,
RPL36AL, RPL39, RPL39L, RPL4, RPL7A, RPL7L1, RPN2, RPP25, RPP30, RPP38-DT, RPP40, RPPH1, RPRML, RPS12, RPS2, RPS21, RPS23, RPS25, RPS28, RPS29, RPS5, RPS6KA1, RPS6KA2, RPS6KA3, RPS6KA4,
RPS6KA6, RPS6KB1, RPS6KC1, RPUSD1, RPUSD4, RRAGD, RRAS2, RRN3, RRP1, RRP15, RRP1B, RRP7A, RRP7BP, RRP9, RSAD2, RSL1D1, RSL24D1, RSPH1, RSPH14, RSPH3, RSPH4A, RSPH6A, RSPO1, RSPO3, RSPRY1,
RTCA, RTEL1, RTEL1-TNFRSF6B, RTF1, RTKN2, RTL10, RTL4, RTL5, RTN1, RTN4IP1, RTN4R, RTN4RL1, RTTN, RUFY2, RUFY4, RUNDC1, RUNDC3A, RUNDC3B, RUNX2, RUSF1, RUVBL1, RWDD2A, RWDD3, RWDD4, RXFP3,
RYK, S100PBP, S1PR5, SAAL1, SACK1B, SACK1G, SACK1H, SAFB, SAFB2, SALL2, SAMD1, SAMD12, SAMD14, SAMD4B, SAMD5, SAMD8, SAMD9, SAMD9L, SAMM50, SAMTOR, SANBR, SAP130, SAP30, SAP30BP, SAR1B,
SARM1, SARS2, SART3, SASS6, SAT2, SATB2, SAXO2, SAYSD1, SBDS, SBDSP1, SBF2, SBK1, SCAI, SCAMP1, SCAMP2, SCAMP3, SCAMP4, SCAMP5, SCAP, SCARB1, SCARNA16, SCD5, SCFD2, SCG5, SCIN,
SCLT1, SCLY, SCML1, SCML2, SCN1B, SCN3A, SCN3B, SCN4B, SCN5A, SCN8A, SCN9A, SCNM1, SCNN1B, SCNN1G, SCO1, SCPEP1, SCRN2, SCRT2, SCTR, SCUBE2, SCUBE3, SCYL1, SCYL2, SDE2, SDF2,
SDF2L1, SDHAF2, SDHAF4, SDHAP1, SDHAP2, SDHAP3, SDK1, SDK2, SDR39U1, SDR42E1, SDSL, SEC11C, SEC13, SEC14L1, SEC14L5, SEC16A, SEC22A, SEC22C, SEC23A, SEC24B, SEC24C, SEC61A2, SEC61B, SEC61G, SEH1L,
SEL1L3, SELENOI, SELENON, SELENOS, SELL, SEMA3B, SEMA4F, SEMA5A, SEMA5B, SEMA6B, SEMA7A, SENP1, SENP2, SEPHS1, SEPSECS, SEPTIN3, SEPTIN5, SEPTIN7P2, SEPTIN7P9, SEPTIN9, SERF2, SERGEF, SERHL, SERHL2, SERINC5,
SERPINE1, SERPINE2, SERTAD2, SESN3, SETD2, SETD3, SETD4, SETD5, SETD6, SETDB2, SETMAR, SEZ6L, SF3B2, SF3B3, SF3B5, SF3B6, SFR1, SFSWAP, SFXN2, SFXN4, SGCE, SGF29, SGIP1, SGK1, SGMS1,
SGO1, SGO2, SGPL1, SGPP2, SGSH, SGTB, SH2B1, SH2D4A, SH2D5, SH3BGR, SH3BGRL2, SH3GL2, SH3GL3, SH3KBP1, SH3RF2, SHANK3, SHARPIN, SHC1, SHC2, SHC3, SHCBP1, SHISA2, SHISA5, SHISA8, SHISAL1,
SHISAL2A, SHOX2, SHPK, SHPRH, SHQ1, SHROOM2, SHROOM4, SIKE1, SIL1, SIM2, SIMC1, SIPA1, SIPA1L3, SIRAL1, SIRT2, SIRT5, SIRT7, SIX3, SIX6, SKA1, SKIC3, SKIC8, SKIL, SKOR1, SKP2,
SLA, SLAIN1, SLC10A4, SLC10A7, SLC12A2, SLC12A8, SLC12A9, SLC13A5, SLC15A2, SLC15A3, SLC15A4, SLC16A10, SLC16A12, SLC16A13, SLC16A5, SLC16A6, SLC16A9, SLC17A5, SLC18B1, SLC19A1, SLC19A2, SLC19A3, SLC1A1, SLC20A1, SLC22A16,
SLC22A17, SLC22A4, SLC24A4, SLC25A1, SLC25A10, SLC25A11, SLC25A14, SLC25A15, SLC25A16, SLC25A18, SLC25A19, SLC25A21, SLC25A23, SLC25A24, SLC25A28, SLC25A29, SLC25A33, SLC25A40, SLC25A42, SLC25A43, SLC25A45, SLC25A46, SLC25A48, SLC25A5-AS1, SLC25A51,
SLC25A53, SLC25A6, SLC26A11, SLC26A2, SLC26A5, SLC26A6, SLC27A1, SLC27A4, SLC29A2, SLC2A4RG, SLC2A6, SLC2A8, SLC30A10, SLC30A2, SLC30A6, SLC30A7, SLC30A9, SLC31A1, SLC33A2, SLC35A3, SLC35A5, SLC35B1, SLC35B3, SLC35B4, SLC35D3,
SLC35D4, SLC35E1, SLC35E2A, SLC35E2B, SLC35F1, SLC35F2, SLC35F4, SLC35G1, SLC35G2, SLC36A4, SLC37A2, SLC37A4, SLC38A11, SLC38A12, SLC38A3, SLC38A4, SLC38A6, SLC38A9, SLC39A11, SLC39A14, SLC39A3, SLC39A8, SLC43A2, SLC44A1, SLC44A3,
SLC45A3, SLC46A1, SLC47A1, SLC4A11, SLC4A3, SLC4A8, SLC50A1, SLC52A2, SLC52A3, SLC5A6, SLC5A7, SLC60A1, SLC66A1, SLC66A1LP, SLC66A3, SLC67A2, SLC6A1, SLC6A11, SLC6A20, SLC6A3, SLC6A4, SLC71A2, SLC75A1, SLC7A10, SLC7A11,
SLC7A3, SLC7A4, SLC7A6, SLC7A6OS, SLC8A1, SLC9A2, SLC9A3, SLC9A3-OT1, SLC9A6, SLC9A7, SLC9B1, SLC9C2, SLCO3A1, SLCO4C1, SLEAR, SLF1, SLFN11, SLFN12, SLFN12L, SLFN13, SLIRP, SLITRK2, SLITRK5, SLMAP, SLPI,
SLX4, SMAD4, SMAGP, SMARCB1, SMARCD1, SMARCD3, SMARCE1, SMC1B, SMC6, SMCO4, SMDT1, SMG1, SMG7, SMG7-AS1, SMIM10, SMIM10L2A, SMIM11, SMIM15, SMIM19, SMIM20, SMIM26, SMIM29, SMIM43, SMIM5, SMIM7,
SMIM8, SMNDC1, SMOC1, SMPD1, SMPD2, SMPD3, SMPDL3A, SMU1, SMUG1, SMYD2, SMYD3, SMYD4, SMYD5, SNAI3, SNAP23, SNAPC1, SNCAIP, SNCB, SND1, SNED1, SNF8, SNHG10, SNHG11, SNHG20, SNHG4,
SNHG7, SNHG9, SNORA13, SNORA14B, SNORA16A, SNORA21, SNORA26, SNORA46, SNORA50C, SNORA78, SNORD101, SNORD104, SNORD116-11, SNORD15A, SNORD26, SNORD27, SNORD29, SNORD45A, SNORD46, SNORD49A, SNORD49B, SNORD50A, SNORD54, SNORD55, SNORD58A,
SNORD58B, SNORD59A, SNORD68, SNORD74, SNPH, SNRNP200, SNRNP25, SNRNP40, SNRPA, SNRPD1, SNRPD2, SNRPD3, SNRPE, SNTG2, SNX14, SNX24, SNX3, SNX31, SNX32, SNX5, SNX8, SOD2, SORBS3, SORCS3, SORD,
SOS2, SOSTDC1, SOWAHB, SOWAHD, SOX11, SOX14, SOX21, SOX30, SOX5, SOX8, SP140L, SP2, SPA17, SPACA9, SPAG16, SPAG17, SPAG5, SPAG5-AS1, SPAST, SPATA2, SPATA24, SPATA32, SPATA33, SPATA4, SPATA7,
SPATS1, SPATS2, SPC24, SPC25, SPCS1, SPDYA, SPECC1, SPEF2, SPESP1, SPG11, SPG21, SPG7, SPHK1, SPHK2, SPICE1, SPIDR, SPIN1, SPIN2A, SPIN2B, SPIN3, SPINK2, SPINT1, SPIRE2, SPMIP4, SPNS1,
SPOCK3, SPOUT1, SPPL2B, SPRING1, SPRY3, SPRYD3, SPRYD7, SPSB2, SPSB3, SPSB4, SPTAN1, SPTBN5, SPTLC1, SPTLC3, SPTSSB, SPTY2D1, SRBD1, SRCAP, SRCIN1, SRD5A1, SRD5A3, SREBF2, SREK1IP1, SRGAP1, SRGAP2B,
SRM, SRP14, SRP54, SRPK2, SRPK3, SRPRA, SRPX, SRRM4, SRSF11, SRSF12, SRSF2, SRSF6, SRSF9, SRXN1, SRY, SS18L1, SS18L2, SSBP1, SSH2, SSH3, SSNA1, SSR2, SSR4, SSRP1, SSU72,
SSX2IP, ST20, ST20-MTHFS, ST3GAL1, ST3GAL3, ST3GAL5, ST3GAL6, ST6GALNAC2, ST6GALNAC4, ST7-OT4, ST7L, ST8SIA5, ST8SIA6, STAG3, STAG3L2, STAG3L3, STAG3L4, STAR, STARD10, STARD4, STARD5, STARD8, STAT2, STAT3, STAT6,
STAU2, STEAP1, STEAP1B, STEAP3, STEAP4, STIL, STIMATE, STIMATE-MUSTN1, STK11IP, STK16, STK25, STK26, STK32A, STK32B, STK32C, STK33, STK36, STOX1, STPG2, STRA13, STRADA, STRADB, STRBP, STRIP2, STRN,
STT3A, STT3B, STX12, STX16, STX16-NPEPL1, STX18, STX2, STX4, STX8, STXBP4, STXBP5, STXBP6, STYK1, STYX, SUCLA2, SUCLG2, SUGP1, SUGP2, SUGT1, SUGT1P1, SUGT1P3, SULF1, SULT1A1, SULT1A2, SULT1C4,
SULT4A1, SUMF1, SUMO3, SUOX, SUPT20H, SUPT3H, SUPT4H1, SUPT6H, SUPV3L1, SURF1, SURF2, SURF4, SUSD1, SUSD4, SUV39H1, SUV39H2, SV2B, SVBP, SVOP, SWAP70, SWI5, SWT1, SYBU, SYCE2, SYCP2L,
SYDE1, SYF2, SYMPK, SYN1, SYN2, SYN3, SYNGR1, SYNJ1, SYNJ2BP, SYNJ2BP-COX16, SYNPO2L, SYNRG, SYP, SYPL2, SYT13, SYT14, SYT2, SYT3, SYT6, SYT7, SYT9, SYVN1, SZT2, TACO1, TACR1,
TACR3, TADA1, TADA2A, TADA3, TAF12, TAF13, TAF1A, TAF1C, TAF1D, TAF2, TAF3, TAF6, TAF6L, TAF9B, TAFA4, TAFAZZIN, TALDO1, TANGO6, TAOK1, TAOK3, TAPBPL, TARBP2, TARS1, TARS2, TARS3,
TATDN1, TATDN3, TAX1BP3, TBC1D13, TBC1D14, TBC1D15, TBC1D16, TBC1D19, TBC1D2, TBC1D24, TBC1D25, TBC1D31, TBC1D32, TBC1D7, TBC1D8, TBC1D8B, TBC1D9, TBC1D9B, TBCB, TBCD, TBCK, TBK1, TBKBP1, TBL1X, TBL3,
TBR1, TBX18, TBX2, TBX20, TBX6, TBXA2R, TBXT, TCAIM, TCEAL2, TCEAL3, TCEAL6, TCEANC, TCERG1L, TCF12, TCF24, TCF3, TCF7, TCN2, TCOF1, TCP11, TCTN1, TCTN2, TDP1, TDP2, TDRD7,
TDRKH, TEAD2, TEC, TECPR1, TECPR2, TEDC2, TEFM, TEKT1, TEKT2, TEKT3, TEKT4P2, TEN1, TEN1-CDK3, TEP1, TEPSIN, TESC, TESK1, TESMIN, TESPA1, TEX22, TEX26, TEX30, TFAM, TFAP2E, TFAP4,
TFB1M, TFIP11, TFPI2, TFPT, TGFA, TGFBI, TGIF1, TGIF2-RAB5IF, TGS1, THADA, THAP10, THAP12, THAP2, THAP5, THAP7, THAP7-AS1, THBS3, THBS4, THEM6, THG1L, THNSL1, THOC1, THOC3, THOC5, THOC7,
THSD1P1, THUMPD2, THUMPD3, THYN1, TIAM1, TICAM1, TICRR, TIGD1, TIGD3, TIGD4, TIGD5, TIGD6, TIGD7, TIMCC, TIMELESS, TIMM10, TIMM10B, TIMM17A, TIMM17B, TIMM23, TIMM29, TIMM44, TIMM9, TIPARP-AS1, TIPIN,
TIPRL, TIRAP, TJAP1, TLCD1, TLCD2, TLCD3A, TLE2, TLE6, TLK2, TLR1, TLR3, TLR5, TLR6, TM2D1, TM6SF1, TM6SF2, TM9SF1, TM9SF3, TMC4, TMC5, TMC7, TMCO1, TMCO4, TMCO6, TMED1,
TMED2, TMED3, TMED4, TMED8, TMEM101, TMEM106B, TMEM107, TMEM108, TMEM116, TMEM117, TMEM120A, TMEM120B, TMEM121B, TMEM126A, TMEM127, TMEM128, TMEM130, TMEM132C, TMEM132E, TMEM134, TMEM138, TMEM139, TMEM141, TMEM143, TMEM145,
TMEM147, TMEM150C, TMEM151B, TMEM154, TMEM160, TMEM161A, TMEM161B, TMEM163, TMEM167A, TMEM167B, TMEM169, TMEM17, TMEM170B, TMEM171, TMEM176A, TMEM179, TMEM179B, TMEM18, TMEM181, TMEM183A, TMEM183BP, TMEM186, TMEM192, TMEM200B, TMEM203,
TMEM208, TMEM209, TMEM220, TMEM221, TMEM223, TMEM229B, TMEM232, TMEM234, TMEM237, TMEM240, TMEM244, TMEM25, TMEM250, TMEM252, TMEM253, TMEM255B, TMEM258, TMEM266, TMEM267, TMEM272, TMEM35B, TMEM38B, TMEM39B, TMEM41B, TMEM42,
TMEM43, TMEM44, TMEM45A, TMEM50A, TMEM50B, TMEM52, TMEM53, TMEM54, TMEM59L, TMEM60, TMEM61, TMEM63B, TMEM63C, TMEM67, TMEM68, TMEM79, TMEM80, TMEM87A, TMEM87B, TMEM8B, TMEM9, TMEM97, TMEM9B, TMIE, TMOD2,
TMPO, TMPPE, TMPRSS12, TMSB10, TMSB15A, TMSB15B, TMSB4X, TMT1B, TMTC4, TMUB2, TMX2, TMX2-CTNND1, TNFRSF11B, TNFRSF14, TNFSF13B, TNFSF4, TNFSF8, TNFSF9, TNIK, TNK1, TNKS2, TNRC6B, TNS3, TOB2, TOB2P1,
TOGARAM2, TOLLIP, TOM1L2, TOMM20L, TOMM22, TOMM40, TOMM6, TOMM70, TONSL, TOP1MT, TOP2A, TOP3B, TOP6BL, TOPBP1, TOR3A, TOR4A, TOX2, TOX4, TP53, TP53BP1, TP53INP1, TP53TG1, TPD52L2, TPGS1, TPGS2,
TPMT, TPPP, TPR, TPRG1L, TPRKB, TPTE2P1, TPTEP1, TPX2, TRABD, TRABD2A, TRAF2, TRAF7, TRAIP, TRAK1, TRAK2, TRAM1L1, TRANK1, TRAP1, TRAPPC1, TRAPPC11, TRAPPC13, TRAPPC2, TRAPPC2L, TRAPPC4, TRAPPC8,
TRAPPC9, TRHDE, TRIAP1, TRIM14, TRIM17, TRIM21, TRIM23, TRIM25, TRIM36, TRIM37, TRIM44, TRIM45, TRIM58, TRIM59, TRIM61, TRIM62, TRIM66, TRIM71, TRIP4, TRIP6, TRMO, TRMT10B, TRMT112, TRMT13, TRMT1L,
TRMT2A, TRMT2B, TRMT5, TRMT6, TRNAU1AP, TRNT1, TROAP, TRPA1, TRPC1, TRPC4, TRPC5, TRPM7, TRPV4, TSACC, TSC2, TSC22D3, TSEN2, TSEN34, TSG101, TSGA10, TSHR, TSHZ3, TSLIG3B, TSLIG3C, TSN,
TSNARE1, TSPAN19, TSPAN4, TSPAN8, TSR2, TSR3, TSSK3, TSSK6, TSTD2, TTBK2, TTC1, TTC13, TTC16, TTC21A, TTC21B, TTC22, TTC23L, TTC27, TTC28, TTC29, TTC3, TTC4, TTC8, TTC9, TTF1,
TTF2, TTI2, TTK, TTLL1, TTLL12, TTLL13, TTLL5, TTLL6, TTLL7, TTLL9, TTPA, TTPAL, TUBA1B, TUBA1C, TUBA8, TUBB4A, TUBB6, TUBBP5, TUBD1, TUBE1, TUBGCP3, TUBGCP4, TUFM, TUT4, TVP23B,
TVP23C, TVP23C-CDRT4, TWF1, TWIST1, TWNK, TXLNB, TXLNG, TXLNGY, TXN, TXN2, TXNDC16, TXNDC17, TXNDC9, TXNL4A, TXNRD1, TYK2, TYMSOS, TYW5, U2AF1L4, U2SURP, UAP1L1, UBA1, UBA6, UBA7, UBALD1,
UBAP1, UBAP2, UBAP2L, UBE2C, UBE2D3, UBE2D4, UBE2E2, UBE2G2, UBE2J2, UBE2K, UBE2M, UBE2Q2P1, UBE2S, UBE2W, UBE4A, UBL4A, UBL5, UBL7, UBN1, UBN2, UBR7, UBTD2, UBXN2A, UBXN7, UBXN8,
UCHL3, UCK1, UCP1, UEVLD, UFD1, UFL1, UFM1, UGDH, UGGT1, ULBP3, ULK2, ULK3, ULK4, UNC13B, UNC50, UNC5A, UNC80, UNC93B1, UNQ6494, UPF3B, UPK3A, UQCC1, UQCC2, UQCR10, UQCRC2,
UQCRQ, URB1, URB1-DT, URGCP, UROD, USE1, USF3, USO1, USP10, USP15, USP18, USP2, USP27X, USP32, USP33, USP34, USP4, USP43, USP46, USP48, USP49, USP5, USP51, USP6NL, USP8,
USPL1, UTP14A, UTP15, UTP18, UTP20, UTP4, UVSSA, UXS1, UXT, VAMP3, VAMP4, VAMP7, VASH1, VAT1L, VAV2, VAV3, VAX1, VCF1, VCF2, VCPKMT, VEGFB, VEZT, VGF, VGLL2, VIPAS39,
VIRMA, VMA12, VMA21, VMA22, VMAC, VMO1, VMP1, VNN2, VOPP1, VPS11, VPS13B, VPS13C, VPS16, VPS18, VPS25, VPS26B, VPS26C, VPS28, VPS33A, VPS33B, VPS35, VPS35L, VPS37A, VPS41, VPS4A,
VPS4B, VPS50, VPS53, VPS54, VPS8, VRK2, VRK3, VSIG10, VSNL1, VSTM2A, VSTM2L, VSTM5, VTI1A, VTRNA1-1, VTRNA2-1, VWA2, VWA3B, VWA5A, VWA8, VWDE, WAC, WARS1, WARS2, WASF1, WASF2,
WASHC2A, WASHC2C, WASHC5, WBP1, WBP11, WBP2, WBP2NL, WBP4, WDFY3, WDR12, WDR17, WDR18, WDR19, WDR20, WDR25, WDR26, WDR3, WDR35, WDR37, WDR38, WDR4, WDR45, WDR49, WDR53, WDR54,
WDR5B, WDR72, WDR73, WDR76, WDR77, WDR86, WDR89, WDR90, WDR91, WDSUB1, WFDC3, WFIKKN2, WIF1, WIPF2, WIPF3, WIPI1, WNK3, WNT10A, WNT4, WNT6, WNT7A, WNT9B, WRAP73, WRN, WSB2,
WSCD1, WTIP, WWC1, WWC2, WWC2-AS2, XAB2, XK, XKR8, XKRX, XPC, XPNPEP1, XPO4, XPO5, XPO6, XPOT, XRCC1, XRCC2, XRCC4, XRCC5, XRCC6, XRN2, XTBD1, XXYLT1, YAE1, YARS1,
YBX1, YBX2, YBX3P1, YDJC, YIPF1, YIPF3, YIPF4, YJU2, YJU2B, YME1L1, YOD1, YPEL1, YPEL3, YTHDF1, YWHAH-AS1, ZBBX, ZBED3, ZBED6, ZBTB1, ZBTB18, ZBTB2, ZBTB20, ZBTB21, ZBTB26, ZBTB37,
ZBTB39, ZBTB40, ZBTB45, ZBTB47, ZBTB48, ZBTB49, ZBTB6, ZBTB7B, ZBTB8B, ZC2HC1A, ZC3H10, ZC3H12C, ZC3H12D, ZC3H13, ZC3H6, ZC3HC1, ZC4H2, ZCCHC10, ZCCHC12, ZCCHC17, ZCCHC18, ZCCHC9, ZCRB1, ZDHHC1, ZDHHC12,
ZDHHC13, ZDHHC14, ZDHHC16, ZDHHC18, ZDHHC21, ZDHHC23, ZDHHC24, ZDHHC3, ZDHHC4, ZDHHC6, ZDHHC7, ZDHHC8, ZDHHC8BP, ZFAND4, ZFC3H1, ZFP1, ZFP2, ZFP3, ZFP30, ZFP41, ZFP62, ZFP64, ZFP69B, ZFP90, ZFP91,
ZFP91-CNTF, ZFPM2, ZFTA, ZFYVE1, ZFYVE28, ZFYVE9, ZGPAT, ZHX2, ZKSCAN2, ZMAT4, ZMYM4, ZMYM5, ZMYM6, ZMYND10, ZMYND19, ZNF10, ZNF100, ZNF112, ZNF114, ZNF121, ZNF132, ZNF133, ZNF135, ZNF138, ZNF141,
ZNF142, ZNF143, ZNF155, ZNF165, ZNF169, ZNF177, ZNF18, ZNF181, ZNF189, ZNF195, ZNF20, ZNF202, ZNF204P, ZNF213, ZNF214, ZNF215, ZNF22-AS1, ZNF222, ZNF223, ZNF225, ZNF230, ZNF232, ZNF235, ZNF239, ZNF24,
ZNF248, ZNF250, ZNF252P, ZNF252P-AS1, ZNF257, ZNF26, ZNF260, ZNF266, ZNF271P, ZNF273, ZNF274, ZNF28, ZNF284, ZNF285, ZNF286A, ZNF286B, ZNF287, ZNF296, ZNF30, ZNF300, ZNF300P1, ZNF32, ZNF321P, ZNF331, ZNF333,
ZNF334, ZNF337, ZNF33A, ZNF33B, ZNF34, ZNF343, ZNF345, ZNF346, ZNF35, ZNF354A, ZNF354C, ZNF358, ZNF365, ZNF367, ZNF37A, ZNF37BP, ZNF382, ZNF385A, ZNF385B, ZNF391, ZNF396, ZNF397, ZNF398, ZNF404, ZNF408,
ZNF41, ZNF410, ZNF414, ZNF415, ZNF418, ZNF420, ZNF428, ZNF43, ZNF431, ZNF440, ZNF443, ZNF444, ZNF445, ZNF446, ZNF45, ZNF451, ZNF454, ZNF462, ZNF467, ZNF468, ZNF473, ZNF473CR, ZNF480, ZNF484, ZNF485,
ZNF486, ZNF488, ZNF490, ZNF491, ZNF492, ZNF500, ZNF506, ZNF510, ZNF513, ZNF519, ZNF524, ZNF525, ZNF527, ZNF528, ZNF529, ZNF540, ZNF546, ZNF554, ZNF559, ZNF559-ZNF177, ZNF561, ZNF563, ZNF565, ZNF566, ZNF568,
ZNF569, ZNF57, ZNF573, ZNF574, ZNF576, ZNF578, ZNF579, ZNF582, ZNF583, ZNF584, ZNF585A, ZNF585B, ZNF589, ZNF592, ZNF594, ZNF596, ZNF599, ZNF600, ZNF605, ZNF606, ZNF608, ZNF610, ZNF611, ZNF613, ZNF615,
ZNF616, ZNF620, ZNF622, ZNF624, ZNF628, ZNF629, ZNF630, ZNF639, ZNF641, ZNF653, ZNF658, ZNF660, ZNF664, ZNF664-RFLNA, ZNF670, ZNF670-ZNF695, ZNF671, ZNF672, ZNF674, ZNF677, ZNF678, ZNF680, ZNF681, ZNF687, ZNF69,
ZNF691, ZNF695, ZNF696, ZNF697, ZNF7, ZNF70, ZNF700, ZNF701, ZNF702P, ZNF706, ZNF707, ZNF71, ZNF714, ZNF721, ZNF724, ZNF726, ZNF747, ZNF75A, ZNF75D, ZNF76, ZNF761, ZNF763, ZNF767P, ZNF768, ZNF77,
ZNF770, ZNF773, ZNF774, ZNF775, ZNF778, ZNF781, ZNF782, ZNF783, ZNF785, ZNF786, ZNF789, ZNF79, ZNF790, ZNF791, ZNF793, ZNF799, ZNF8, ZNF800, ZNF804B, ZNF808, ZNF81, ZNF813, ZNF815P, ZNF816, ZNF816-ZNF321P,
ZNF823, ZNF829, ZNF830, ZNF833P, ZNF835, ZNF84, ZNF841, ZNF843, ZNF845, ZNF846, ZNF853, ZNF875, ZNF876P, ZNF878, ZNF879, ZNF883, ZNF98, ZNF99, ZNFX1, ZNG1A, ZNG1B, ZNG1C, ZNG1E, ZNHIT1, ZNHIT6,
ZP3, ZPBP, ZRANB2-AS1, ZRANB3, ZRSR2, ZSCAN1, ZSCAN12, ZSCAN16, ZSCAN2, ZSCAN21, ZSCAN22, ZSCAN29, ZSCAN30, ZSWIM1, ZSWIM2, ZSWIM5, ZSWIM6, ZWINT, ZXDA, ZZEF1, ZZZ3
